Organism: Homo sapiens
Source: Enrichr library Jensen DISEASES
Set type: genes associated with a disease
Resource: http://diseases.jensenlab.org/

Genes (52):
- ANKK1 (ankyrin repeat and kinase domain containing 1)
- CNR1 (cannabinoid receptor 1)
- EP300 (EP300 lysine acetyltransferase)
- HTR2A (5-hydroxytryptamine receptor 2A)
- HOMER2 (homer scaffold protein 2)
- GABRA2 (gamma-aminobutyric acid type A receptor subunit alpha2)
- CCK (cholecystokinin)
- TPH2 (tryptophan hydroxylase 2)
- DRD2 (dopamine receptor D2)
- TCOF1 (treacle ribosome biogenesis factor 1)
- TF (transferrin)
- MAOA (monoamine oxidase A)
- VASH1 (vasohibin 1)
- HTR7 (5-hydroxytryptamine receptor 7)
- DRD3 (dopamine receptor D3)
- WASF1 (WASP family member 1)
- RTN4 (reticulon 4)
- OPRM1 (opioid receptor mu 1)
- OGN (osteoglycin)
- TBXT (T-box transcription factor T)
- PDYN (prodynorphin)
- DRD1 (dopamine receptor D1)
- SLC18A2 (solute carrier family 18 member A2)
- COMT (catechol-O-methyltransferase)
- INTS8 (integrator complex subunit 8)
- CBARP (CACN subunit beta associated regulatory protein)
- SCLY (selenocysteine lyase)
- ACE (angiotensin I converting enzyme)
- CYP2E1 (cytochrome P450 family 2 subfamily E member 1)
- HTR1B (5-hydroxytryptamine receptor 1B)
- GGT1 (gamma-glutamyltransferase 1)
- SLC6A4 (solute carrier family 6 member 4)
- ADH1B (alcohol dehydrogenase 1B (class I), beta polypeptide)
- BDNF (brain derived neurotrophic factor)
- CRH (corticotropin releasing hormone)
- CCAR1 (cell division cycle and apoptosis regulator 1)
- POMC (proopiomelanocortin)
- SLC6A3 (solute carrier family 6 member 3)
- HTR3A (5-hydroxytryptamine receptor 3A)
- HTR1A (5-hydroxytryptamine receptor 1A)
- PNOC (prepronociceptin)
- DRD4 (dopamine receptor D4)
- MOBP (myelin associated oligodendrocyte basic protein)
- CLMP (CXADR like cell adhesion molecule)
- CCSAP (centriole, cilia and spindle associated protein)
- TNFSF12 (TNF superfamily member 12)
- ALB (albumin)
- ALDH2 (aldehyde dehydrogenase 2 family member)
- ZNF821 (zinc finger protein 821)
- HTR2C (5-hydroxytryptamine receptor 2C)
- WASF2 (WASP family member 2)
- GGT2P (gamma-glutamyltransferase 2, pseudogene)

Gene list: Substance abuse
